GO term: glutamine synthetase activity
Species: Rattus norvegicus
Database: Gene Ontology annotations
Description: Catalysis of the reaction: ATP + L-glutamate + NH4+ = ADP + H+ + L-glutamine + phosphate.
Identifier: GO:0004356
Synonyms: glutamate-ammonia ligase activity
Parent terms: is a ammonia ligase activity
Aspect: molecular function
Evidence codes: IBA biological aspect of ancestor; IDA direct assay; IEA electronic annotation; ISO sequence orthology

Genes annotated directly (1):
- Glul (glutamate-ammonia ligase): enables, IDA PMID:28323; IDA PMID:4403443; IEA; IBA; 1 more

Shown not to apply (1):
- Lgsn (lengsin, lens protein with glutamine synthetase domain): enables, IBA
